CZEN 002
Homo sapiens, Probes & Drugs

Targets (5):
- NFKB1 (nuclear factor kappa B subunit 1): modulator
- NFKB2 (nuclear factor kappa B subunit 2): modulator
- REL (REL proto-oncogene, NF-kB subunit): modulator
- RELA (RELA proto-oncogene, NF-kB subunit): modulator
- RELB (RELB proto-oncogene, NF-kB subunit): modulator
